GO term: positive regulation of IRE1-mediated unfolded protein response
Species: Bos taurus
Database: Gene Ontology annotations
Description: Any process that activates or increases the frequency, rate or extent of the IRE1-mediated unfolded protein response.
Identifier: GO:1903896
Synonyms: positive regulation of endoplasmic reticulum unfolded protein response; IRE1 signaling; positive regulation of IRE1 branch of UPR; positive regulation of UPR signaling by IRE1 stress sensor; up regulation of endoplasmic reticulum unfolded protein response; IRE1 signaling; up regulation of IRE1 branch of UPR; up regulation of IRE1-mediated unfolded protein response
Parent terms: is a positive regulation of endoplasmic reticulum unfolded protein response; is a regulation of IRE1-mediated unfolded protein response
Regulates: positively regulates IRE1-mediated unfolded protein response
Aspect: biological process
Evidence codes: IEA electronic annotation

Genes annotated directly (1):
- AGR2 (anterior gradient 2, protein disulphide isomerase family member): involved in, IEA
